# negative regulation of receptor internalization

Organism: Homo sapiens
Source: miEAA, miRPathDB GO Biological process mature

microRNAs (2):
- hsa-miR-3940-5p
- hsa-miR-4507
